# oligodendrocyte progenitor proliferation

Organism: Danio rerio
Source: ZFIN single-gene phenotypes, by affected structure or process
Aspect: biological process

The multiplication or reproduction of oligodendrocyte progenitor cells by cell division, resulting in the expansion of their population. Oligodendrocyte progenitors give rise to oligodendrocytes, which form the insulating myelin sheath of axons in the central nervous system.

Genes whose perturbation gives this phenotype (3):
- adgrg1 (adhesion G protein-coupled receptor G1): (decreased occurrence) adgrg1<stl13/stl13>; vu234Tg ZDB-PUB-150122-4
- leo1 (LEO1 component of Paf1/RNA polymerase II complex): (disrupted) leo1<knu6/knu6> ZDB-PUB-120702-4
- prdm12b (PR domain containing 12b): (increased occurrence) vu12Tg + MO1-prdm12b ZDB-PUB-140513-348

Identifier: GO:0070444
Synonyms: oligodendrocyte precursor proliferation
Parent terms: is a neural precursor cell proliferation; part of gliogenesis
